158 min post first-cleavage Ce
Caenorhabditis elegans, WormBase development annotations

The time period encompassing the 158th minute post first cleavage at 20 Centigrade with respect to Sulston's lineage tree.

Identifier: WBls:0000269
Parent terms: is a occurrent; is a C. elegans life stage occurring during gastrulation; part of gastrulating embryo Ce

Genes expressed at this stage: WBPaper00040986 (99):
- gadr-1 (pseudo)
- irx-1 (Putative iroquois-class homeodomain protein irx-1)
- tps-2 (Alpha,alpha-trehalose-phosphate synthase;Trehalose-6-phosphate phosphatase C-terminal domain-containing protein)
- tbx-11 (Putative T-box protein 11)
- tbx-8 (T-box transcription factor tbx-8)
- nhr-25 (Nuclear hormone receptor family member nhr-25)
- sdz-28 (BTB domain-containing protein)
- cdc-5L (Cell division cycle 5-like protein)
- isw-1 (Chromatin-remodeling complex ATPase chain isw-1)
- moe-3 (CCCH-type zinc finger protein moe-3)
- hlh-26 (Helix-loop-helix protein 26)
- pha-4 (Defective pharyngeal development protein 4)
- pes-1 (Forkhead box protein pes-1)
- tbx-37 (T-box protein 37)
- C50F7.5 (Basic proline-rich protein)
- pax-3 (Paired box protein 3 homolog)
- nhr-57 (Nuclear hormone receptor family member nhr-57)
- dhhc-10 (Palmitoyltransferase)
- glp-1 (glp-1/Notch intracellular domain)
- egl-27 (Egg-laying defective protein 27;GATA-type domain-containing protein)
- his-72 (Histone H3.3 type 2)
- egl-5 (Homeobox protein egl-5)
- nhr-2 (Nuclear hormone receptor family member nhr-2)
- elt-6 (Transcription factor elt-6)
- ceh-36 (Homeobox protein ceh-36)
- B0310.2 (C2H2-type domain-containing protein;Putative zinc finger protein B0310.2)
- pbrm-1 (Bromo domain-containing protein;HMG box domain-containing protein)
- mir-57 (ncRNA)
- pal-1 (Homeobox protein pal-1)
- eor-1 (C2H2-type domain-containing protein;Zinc finger protein)
- dpl-1 (Transcription factor dpl-1)
- hmg-11 (HMG)
- cnd-1 (Neurogenic differentiation factor 1)
- nob-1 (Homeobox protein nob-1)
- pgp-2 (ABC-type xenobiotic transporter)
- saeg-2 (Suppressor of activated egl-4 protein 2)
- rbm-26 (C3H1-type domain-containing protein;RRM domain-containing protein)
- T22C8.3 (C2H2-type domain-containing protein)
- F38C2.7 (C3H1-type domain-containing protein)
- sdc-2 (Sex determination and dosage compensation protein sdc-2)
- dsl-1 (Delta-like protein dsl-1)
- elt-1 (GATA-type domain-containing protein;Transcription factor elt-1)
- nhr-79 (Nuclear hormone receptor family member nhr-79;Nuclear receptor domain-containing protein)
- sea-1 (T-box transcription factor 18)
- F21D5.9 (C2H2-type domain-containing protein)
- lin-39 (Homeobox protein lin-39)
- skr-8 (Skp1-related protein)
- hlh-3 (Helix-loop-helix protein 3)
- elt-7 (Transcription factor elt-7)
- lin-13 (Zinc finger protein lin-13)
- aptf-4 (Transcription factor aptf-4)
- sup-37 (C2H2-type domain-containing protein)
- fkh-4 (Forkhead box protein fkh-4)
- eef-1A.1 (Elongation factor 1-alpha)
- hlh-1 (Myoblast determination protein 1 homolog)
- sdz-38 (C2H2-type domain-containing protein)
- dve-1 (Homeobox protein dve-1)
- ceh-32 (Homeobox protein ceh-32)
- pgp-3 (Multidrug resistance protein pgp-3)
- lin-26 (Transcription factor lin-26)
- hmg-1.2 (High mobility group protein 1.2)
- cwn-1 (Protein Wnt-1)
- cep-1 (Transcription factor cep-1)
- hsp-3 (Heat shock 70 kDa protein C)
- ceh-21 (Homeobox protein ceh-21)
- lsy-27 (Zinc finger protein lsy-27)
- mab-5 (Homeobox protein mab-5)
- nhr-69 (Nuclear hormone receptor family member nhr-69)
- attf-2 (AT hook Transcription Factor family)
- tlp-1 (Zinc finger protein tlp-1)
- ceh-27 (Homeobox domain-containing protein)
- sma-9 (Transcription factor sma-9)
- nfyb-1 (Nuclear transcription factor Y subunit nfyb-1)
- alr-1 (Homeobox ARX homolog alr-1)
- tbx-38 (T-box protein 38)
- ref-2 (Zinc finger transcription factor ref-2)
- F16B12.6 (DUF7747 domain-containing protein)
- zip-9 (BZIP domain-containing protein)
- mml-1 (BHLH domain-containing protein;Protein WBSCR14 homolog)
- lir-2 (C2H2-type domain-containing protein)
- mep-1 (MOG interacting and ectopic P-granules protein 1)
- tbx-9 (T-box transcription factor tbx-9)
- die-1 (C2H2-type domain-containing protein)
- ref-1 (Regulator of fusion ref-1)
- ceh-6 (Homeobox protein ceh-6)
- unc-130 (Forkhead box protein unc-130)
- nhr-68 (NR LBD domain-containing protein;Nuclear hormone receptor family member nhr-68)
- end-1 (GATA-type domain-containing protein)
- hnd-1 (Hand transcription factor 1)
- ZK185.1 (C2H2-type domain-containing protein;Coiled-coil domain-containing protein 52)
- myrf-2 (Myelin regulatory factor homolog 2, N-terminal)
- C25D7.10 (TPT domain-containing protein)
- ceh-43 (Homeobox domain-containing protein;Homeobox protein ceh-43)
- elt-2 (Transcription factor elt-2)
- swsn-7 (ARID domain-containing protein;SWI/SNF chromatin remodeling complex subunit swsn-7)
- R144.3 (C2H2-type domain-containing protein)
- end-3 (GATA-type domain-containing protein)
- lin-1 (ETS domain-containing protein)
- lin-11 (Protein lin-11)
